Disease: Vital capacity
Species: Homo sapiens
Database: DisGeNET, all sources
UMLS: C0042834
Class: Clinical Attribute

Score 0.1 to 0.3 (430):
AOC1, ABO, ACADS, ACTG1, AGER, AHR, APOH, ZFHX3, BCL2L1, BMP6, BOK, BRAF, DAGLA, CACNA1S, CAMK2B, CAMK2G, CAPZB, RUNX2, LRBA, CLK3, COL6A3, COL8A1, CPE, CLDN7, CTNNA2,
CYP19A1, DCC, DDX5, DLG1, DYNC1I1, DSP, EBF1, ENSA, EPHB1, EYA4, ETS1, MECOM, EYA2, EFEMP1, FGF10, FKBP4, FKBP5, FOXO3, FN1, NR5A2, GAB1, GM2A, GMDS, GRK5, GUSB,
CFH, NRG1, HIC1, HLX, HOXA3, HOXA5, HOXA10, HOXC6, NDST1, FOXN2, IGF1, IL1R1, IL11, ITGB8, ITPR1, IVD, KCNJ6, KCNS3, KDR, AFF3, LEPR, LLGL2, LOXL1, LRP2, LTBP1,
LTBP2, SMAD3, SMAD6, MAPT, MBNL1, MCL1, MDM4, MEIS2, MFAP2, ATXN3, AFF1, MOV10, MTTP, MYH2, MYO1C, OMD, OPRL1, PC, ENPP2, PIK3C2B, PIN1, PLAG1, POLR2B, PRKG1, HTRA1,
PTCH1, RARG, RBMS1, ROM1, RPL37A, RREB1, RYR2, SKI, SLC8A1, SMARCD2, SNAPC4, SOS2, STAU1, SYCP1, TBCA, TCF20, TEAD1, TGFB2, THBS1, THBS2, TNS1, TTN, TWIST1, UTRN, WNT3,
WNT7A, ZBTB16, SLMAP, SLBP, LHX3, MLLT10, SLC14A2, GDF5, MAD1L1, LTBP4, CUL3, SUPT3H, RANBP3, AP3B1, TMEFF1, NOP14, CRADD, SUCLG2, CDC123, SKAP2, CACNA2D2, TRIP12, TRIP11, EIF2AK3, HOMER2,
EIF4E2, PIGL, ADAMTS1, CREB5, NCOR1, NCOR2, FEZ1, WSCD2, PPP6R2, HDAC9, USP34, PHACTR2, PCDHA9, PIEZO1, TRIM66, MRC2, THOC1, ATP9A, ZNF263, FAM13A, PATJ, DSCR4, DLEU1, WARS2, IGF2BP3,
IGF2BP2, SEPTIN9, TSPAN9, EDAR, WWP2, HIBADH, NUDT6, ADAMTS6, FILIP1L, CHP1, POU6F2, MRAS, ABLIM3, SCMH1, MAPKBP1, SAMD4A, IFT38, CAND2, ERC1, PLCB1, ASTN2, BOP1, RPRD2, MTCL1, SMG6,
EHBP1, SYNE1, KCNH3, BRD4, FLRT2, TNFAIP8, UBXN7, AUTS2, ERC2, CCDC69, ZNF337, TIAM2, FOXP1, DKK3, FILIP1, GPR78, PCLO, SENP1, ANAPC4, ZFTRAF1, CEP83, CRIM1, RSRC1, WWOX, CLIC6,
ERRFI1, CYTL1, ATAD2B, ARL15, ZNF853, MFSD6, CASZ1, RALGPS2, PIWIL2, ODAD2, VRTN, WDR41, CCDC91, LGR4, ASIC4, SOX6, CHD7, CACNA2D3, GNG12, PCDHAC1, PCDHA13, PCDHA12, PCDHA11, PCDHA10, PCDHA8,
PCDHA7, PCDHA6, PCDHA5, PCDHA4, PCDHA3, PCDHA2, PCDHA1, PARD3, CYP26B1, SLC2A9, SLC2A4RG, RAD18, PRDM11, TULP4, INTS12, LPAR5, JPH2, ZMIZ1, ADAMTSL3, ADGRG6, WDR18, TENM2, MICAL3, DIP2B, SHROOM3,
DPP10, ZBTB4, SHTN1, CCAR2, SLC39A8, CARD9, TENT4B, ZSCAN31, HHIP, NADK, ASPSCR1, PHF23, RIPOR1, SH3TC2, LIN28A, SUGCT, GSTCD, ATAD5, DHDDS, STN1, TRIM46, HKDC1, WDR26, CDK5RAP3, COL21A1,
CDADC1, CAB39L, DIAPH3, ADAMTS10, SLC25A31, PARP9, HMCN1, LRMDA, ARID5B, ANTXR1, RHBDD1, CMSS1, DOT1L, FBN3, MYPN, LNX1, FBXL20, DISP2, SLC25A21, BMF, CABLES1, ADAMTSL1, STX1B, OSBPL6, C8orf34,
AGAP1, AGAP3, HYKK, VWA5B1, SLX4IP, CIB4, TRIM71, C3orf49, JMY, AFAP1L1, CCDC26, GATA5, TOM1L2, ZNF565, LINC01107, CCNYL1, CEP120, SLC2A12, FSIP1, ANKFN1, BMPER, QSOX2, GLIS3, ADAMTS15, SPRED2,
CCDC171, UNC5B, ZNF438, JMJD1C, JAZF1, SEMA3D, ZBTB38, WDR27, MSRB3, LCORL, PROSER2, NPNT, SYT14, EML3, RBM20, ITFG2-AS1, TMEM114, TSEN54, KANSL1, METRNL, ZFP82, LINC00620, RPL34-DT, DOK7, LINC01289,
NOP14-AS1, KY, PKD1L3, MIGA1, KMT5A, LIN28B, XKR9, AGMO, LINC02694, SOX9-AS1, PCBP1-AS1, CASC15, CENPP, SUZ12P1, MIR3936HG, LYPLAL1-DT, NBPF13P, SLC12A2-DT, DNLZ, KIAA2012-AS1, DIRC3, MYHAS, SLC8A1-AS1, MAPT-AS1, CCNT2-AS1,
AHI1-DT, HOXA-AS3, LINC01004, ADPGK-AS1, LMCD1-AS1, BOK-AS1, PPP5D1P, TTN-AS1, GMDS-DT, MSANTD3-TMEFF1, KIAA2012, LINC00382, LINC01416, LINC02201, LINC01811, LINC01917, LINC02097, LINC01428, PRICKLE2-DT, LINC01876, LINC01414, ZNF337-AS1, APOA1-AS, LINC02725, LINC02820,
LINC02456, BCL2L1-AS1, LINC01808, LINC01937, C5orf34-AS1
